# osteosclerosis

Organism: Mus musculus
Source: Alliance of Genome Resources disease annotations
Evidence codes: IEA electronic annotation

A bone remodeling disease that results in abnormal elevated bone density or mass.

Associated genes (2):
- Slc39a14 (solute carrier family 39 (zinc transporter), member 14): implicated via orthology, IEA based on SLC39A14 (Hsa)
- Mill1 (MHC I like leukocyte 1): marker via orthology, IEA based on Mill1 (Rno)

Further genes annotated to more specific terms (36):
Ghr, Tnfsf11, Clcn7, Ccdc154, Ostm1, Amer1, Tmem53, Ikbkg, Clcn5, Polr3b, Ca2, Lrrk1, Slc4a2, Atp6v0a4, Axin1, Eln, Tcirg1, Snx10, Sost, Csf1, Plekhm1, Clcn4, Ank, Clcn3, Lrp6,
Tnfrsf11a, Lemd3, Tgfb2, Lrp5, Tgfb1, Mitf, Map2k1, Atp6v0a2, Atp6v0a1, Csf1r, Gja1

Identifier: DOID:4254
Synonyms: osteoscleroses
Parent terms: is a bone remodeling disease
Child terms with annotated genes: hypomyelinating leukodystrophy 8 (1); osteopathia striata with cranial sclerosis (1); craniodiaphyseal dysplasia (3); craniometaphyseal dysplasia (2); Worth syndrome (1); osteosclerotic metaphyseal dysplasia (1); Osteopoikilosis (2); osteopetrosis (24); melorheostosis (1); Camurati-Engelmann disease (3)
